Organism: Homo sapiens
Source: Enrichr library Rare Diseases AutoRIF ARCHS4 Predictions
Set type: genes associated with a disease
Resource: https://amp.pharm.mssm.edu/geneshot/

Genes (200):
ARL8A, SLC39A7, ZC3H12A, RRAS, TICAM1, SLC66A2, ACP2, DENND5A, MAP7D1, CTSA, ARHGAP31, RAB7B, PNPLA6, TFE3, SEC61A1, ARHGEF10L, NPC2, SQSTM1, RGL1, NIBAN2, BOK, MRAS, TMEM51, PSAP, CDC42BPB,
DNAJC5, SNX9, CD68, TOM1, CHMP4B, BCL3, LRP1, TMEM127, MYO9B, TMEM184B, CREG1, NINJ1, TRIP10, FLII, PI4K2A, CEBPB, PLXND1, LGMN, DRAM1, ABR, STEAP3, SPSB1, CD81, LAMP1, NDST1,
GNAI2, ICAM1, EHD1, AMPD3, CTSL, KIF1C, TSPAN4, TNS3, LRP10, TBC1D9B, LMNA, LHFPL2, RNH1, NFE2L1, HTRA1, WDR1, SRC, USF2, CHPF2, PIP5K1C, ABHD12, ABCD1, MINK1, ALDH4A1, EPB41L3,
PLEKHO2, OSGIN1, OGFR, INF2, CYFIP1, SLC16A3, NOMO1, HDLBP, LILRB4, TPCN1, CD151, GAA, CTSD, EMILIN2, CENPB, RASSF4, NUCB1, GAS2L1, SLC39A13, TMEM63B, MGAT1, SIGLEC1, PLXNB2, P4HB, AKT1S1,
IER3, PPARD, GNB1, GNS, TOLLIP, RRBP1, TAOK2, GM2A, NAGLU, C1QC, SURF4, PLD3, CLIP2, ZCCHC24, MAFG, FURIN, HEXB, MAP4, CTIF, SQOR, SBNO2, PFKFB3, PRKACA, CTSZ, TLN1,
TIMP2, CD63, ADAM9, MAN2B1, NACC2, APOE, LAMB2, CYP27A1, ZC3H7B, TTYH3, FTL, FCGRT, SORBS3, LASP1, AGPAT3, SIRPA, DNAJB2, METRNL, MGLL, CLCN7, ARHGEF11, PC, WBP2, GRN, ISY1-RAB43,
APLP2, BCL2L2, GSN, ATXN7L3, SRXN1, SLC4A2, FAM20C, PPP1R12C, SLC15A3, CAPNS1, GPR84, ARHGEF2, MGAT4B, AGAP3, MMP14, NECTIN2, SCAF1, C1QA, B4GALT5, MMP19, MTSS2, UBTD1, RAB5C, CD163, PXDC1,
PLEKHM2, ATRN, PDXK, RNASE1, CLPTM1, GRINA, CUEDC1, SLC12A4, ZDHHC5, TPD52L2, PLAUR, NOMO2, MAPKAPK2, ATP13A3, TMBIM1, ITGB5, CTSB, RNF19B, SPHK1, RAB35, STAB1, ENG, IL13RA1, SDF4, TNIP1

Gene set: Leukomalacia
